Phenotype: endoplasmic reticulum calcium ion homeostasis
Species: Danio rerio
Database: ZFIN single-gene phenotypes, by affected structure or process
Description: Any process involved in the maintenance of an internal steady state of calcium ions within the endoplasmic reticulum of a cell or between the endoplasmic reticulum and its surroundings.
Identifier: GO:0032469
Synonyms: calcium ion homeostasis in endoplasmic reticulum; calcium ion homeostasis in ER; endoplasmic reticulum calcium ion concentration regulation; ER calcium ion concentration regulation; ER calcium ion homeostasis; regulation of calcium ion concentration in endoplasmic reticulum
Parent terms: is a intracellular calcium ion homeostasis
Aspect: biological process

Genes whose perturbation gives this phenotype (1):
- grinaa (glutamate ionotropic receptor NMDA type subunit associated protein 1a): (process quality) grinaa<ihb550Gt/ihb550Gt> ZDB-PUB-190608-6
